Organism: Homo sapiens
Source: ChEA3 tissue library, liver
Content: genes co-expressed with the factor in samples of this tissue

Co-expressed genes (300):
PLXNA3 HDAC7 ARHGEF17 KDM5B GJA1 ZNF827 TANC2 CACNB3 TMEM132A CAMSAP2 LAMB1 RBMS2 PACS1 DNAAF9 ZNF83 YEATS2 DBN1 PPP2R3A FKBP10 DYNC1LI2 CSRNP2 NOTCH3 SOX4 ZBTB4 DOCK1
SLC25A36 CHD3 CSNK1E PCGF3 CYTH2 FBLIM1 TTC3 EXOC6B PHLDB1 PLEKHG2 KIAA0753 MPZL1 NEO1 ARMCX2 SYNGAP1 NPEPPS ADAM17 NLGN2 EDA2R MXRA7 GTF2IP4 SH3PXD2B MFGE8 SPIN1 RHBDF1
ANKIB1 ZFP28 APP FAM219B RALGAPB ENTPD4 MAML2 GOLGA3 TP53BP1 ARHGEF10 CCDC93 TRPC1 NFATC4 ADAMTS7 MEX3C RASSF8 SEC31A FGD1 GPR173 VANGL2 UBE2Z BICD1 FOXJ3 PPP4R1 WSB1
ADCY6 LHFPL2 MNMIP1 RAB11FIP5 DLG5 KLC1 ZNF432 ZNF160 LAMC1 TEAD2 MAST2 DPY19L3 PTPN14 GLG1 MMP14 SMG6 ZDHHC7 MINAR1 STK39 NAV1 SLC9A5 CAPN2 GNB3 SPIRE1 POFUT2
ARL10 KCTD10 FAM219A UBE2Q2 PRDM4 SIPA1L1 TRIP10 GPC4 SIN3B RIMKLB PLXNA1 IGSF3 H2BW2 TCEAL9 PAM MTCL2 ZNF607 RBPJ TRIO MARCKS CTNNA1 PTPN13 SPATS2 CUL7 KDM5C
GPR107 PTPRM NSD3 ANKRD50 FNBP1L RASAL2 POLI LLGL1 JCAD GLIS3 SULF1 FSCN2 NHS TPM4 PLEKHG5 COL4A5 SERPINH1 DVL3 HSPA12A ABR SETD5 RAI1 PIP5K1C SCRN1 CAPRIN2
INPPL1 ZNF415 ESRP1 GDI1 CTTNBP2NL SLC39A6 KCND1 MEIS3 PRRC1 MAP4 GRIP1 PLEKHA8 ZMIZ1 CKAP4 LRRC41 FCHSD1 PGF GALNT7 ENAH PIGG MYEF2 ADAM10 KIRREL1 IGF2BP2 ZNF841
FGD6 DLG3 CREB3L2 TJP1 UBA1 TPBG ATP8B2 SPRED3 ABL1 EFNB2 SPTAN1 THBS2 IFT140 ESYT2 CD276 GNAS ARHGAP21 MTA3 TYRO3 HOMER3 RABGAP1 MAGED2 DDX42 PHF21A ZNF610
OCRL MEGF8 NCKAP1 SLC4A7 MAGED1 FGFR1 PACS2 DOCK6 XYLT1 MEAK7 RAB23 FN1 ROR2 MORF4L1 ANKLE2 TNFRSF10B RHOQ CCDC6 TLCD5 ITGAV SLC12A4 POSTN COL4A6 RERE EVC2
EXOC1 HOOK3 SYNJ2 ATXN7L3 APBB1 GPR161 ZNF525 MYO9B DDR1 CDH11 ZNF496 ALOX15B CTPS2 CYFIP1 MACROH2A1 BRD2 SMTN WWC3 ANKS6 TFE3 PPP4R1L NCOA6 PAPSS1 CTD-2331H12.5 GBF1
FLRT2 BRSK1 BCORL1 FOSL2 LAMB2 LZTS2 CMTM4 GLS BTN2A1 CCNG2 LAYN CBX1 P3H3 RP11-382A20.3 SLC9D1 AKT3 RAB3GAP1 COL4A2 MANBA FAF2 GOLGA2 C22orf23 NACAD ANKRD52 FNBP4
NCBP3 SMARCD3 MYRF RBFOX2 EFEMP2 SLC6A6 ZNF286A GPX8 CLIP2 DNAJB5 TMEM87B PARP6 GOLGA8A ZNF761 MORF4L2 MARVELD1 ZFHX2 ZNF528 AMOTL1 P3H2 SGIP1 PTPDC1 LUZP1 BAZ2A ARMC9

Transcription factor: ZNF532 (zinc finger protein 532)
